# regulation of corticotropin secretion

Organism: Homo sapiens
Source: Gene Ontology annotations
Aspect: biological process
Evidence codes: IDA direct assay

Any process that modulates the frequency, rate or extent of the regulated release of corticotropic hormone from a cell.

Genes annotated directly (1):
- CRHBP (corticotropin releasing hormone binding protein): involved in, IDA PMID:13150566

Further genes annotated to more specific terms (7):
- CRH (corticotropin releasing hormone)
- CRHR1 (corticotropin releasing hormone receptor 1)
- CRHR2 (corticotropin releasing hormone receptor 2)
- ECRG4 (ECRG4 augurin precursor)
- GHRL (ghrelin and obestatin prepropeptide)
- RAB8B (RAB8B, member RAS oncogene family)
- UCN (urocortin)

Identifier: GO:0051459
Synonyms: regulation of ACTH secretion; regulation of adrenocorticotropic hormone secretion; regulation of adrenocorticotropin secretion; regulation of adrenotropin hormone secretion; regulation of adrenotropin secretion; regulation of corticotropic hormone secretion
Parent terms: is a regulation of endocrine process; is a regulation of peptide hormone secretion
Regulates: regulates corticotropin secretion
Child terms with annotated genes: negative regulation of corticotropin secretion (1); positive regulation of corticotropin secretion (7)
